Organism: Mus musculus
Source: Gene Ontology annotations
Aspect: biological process
Evidence codes: IBA biological aspect of ancestor; IDA direct assay; IEA electronic annotation; IMP mutant phenotype; IPI physical interaction; ISO sequence orthology

Genes annotated directly (4):
- Erbb4 (erb-b2 receptor tyrosine kinase 4): involved in, IMP PMID:16446434; IMP PMID:28822966; IEA; ISO PMID:12466964; 2 more
- Nrg1 (neuregulin 1): involved in, IDA PMID:16446434; IBA; ISO; ISO PMID:28822966
- Nrg2 (neuregulin 2): involved in, IDA PMID:16446434; IPI with UniProtKB:Q15303 PMID:9168115; IBA; IEA; 1 more
- Nrg3 (neuregulin 3): involved in, IPI with UniProtKB:Q15303 PMID:9275162; IBA; IEA; ISO PMID:12466964

Further genes annotated to more specific terms (5):
Btc Erbb2 Ereg Hbegf Nrg4

GO term: ERBB4 signaling pathway
The series of molecular signals initiated by binding of a ligand to the tyrosine kinase receptor ERBB4 on the surface of a cell, and ending with the regulation of a downstream cellular process, e.g. transcription.
Identifier: GO:0038130
Synonyms: ERBB4 signalling pathway; HER4 signaling pathway; receptor tyrosine-protein kinase erbB-4 signaling pathway
Parent terms: is a ERBB signaling pathway
Child terms with annotated genes: ERBB2-ERBB4 signaling pathway (5); ERBB4-ERBB4 signaling pathway (7)
